# PMC8371007-41419 2021 4080 MOESM11 ESM.xls-Table S4 ENCORI Hg19 CLIP-seq-Table S4 Predicted RNA Binding Protein Of MAP3K1 mRNA By ENCORI MAP3K1

Organism: Homo sapiens
Source: Enrichr library Rummagene kinases
Set type: gene sets mined from supplementary tables of open-access papers
Resource: https://rummagene.com/

Genes (26):
- CSTF2T (cleavage stimulation factor subunit 2 tau variant)
- DDX54 (DEAD-box helicase 54)
- DGCR8 (DGCR8 microprocessor complex subunit)
- ELAVL1 (ELAV like RNA binding protein 1)
- FMR1 (fragile X messenger ribonucleoprotein 1)
- FUS (FUS DNA/RNA binding protein)
- HNRNPA1 (heterogeneous nuclear ribonucleoprotein A1)
- HNRNPA1L2 (heterogeneous nuclear ribonucleoprotein A1 like 2)
- HNRNPA1L3 (heterogeneous nuclear ribonucleoprotein A1 like 3)
- HNRNPA2B1 (heterogeneous nuclear ribonucleoprotein A2/B1)
- HNRNPC (heterogeneous nuclear ribonucleoprotein C)
- HNRNPCL1 (heterogeneous nuclear ribonucleoprotein C like 1)
- HNRNPCL2 (heterogeneous nuclear ribonucleoprotein C like 2)
- HNRNPCL4 (heterogeneous nuclear ribonucleoprotein C like 4)
- HNRNPK (heterogeneous nuclear ribonucleoprotein K)
- HNRNPM (heterogeneous nuclear ribonucleoprotein M)
- IGF2BP1 (insulin like growth factor 2 mRNA binding protein 1)
- IGF2BP2 (insulin like growth factor 2 mRNA binding protein 2)
- IGF2BP3 (insulin like growth factor 2 mRNA binding protein 3)
- LIN28B (lin-28 RNA binding posttranscriptional regulator B)
- MOV10 (Mov10 RNA helicase)
- RBFOX2 (RNA binding fox-1 homolog 2)
- SRSF1 (serine and arginine rich splicing factor 1)
- TAF15 (TATA-box binding protein associated factor 15)
- TARDBP (TAR DNA binding protein)
- U2AF2 (U2 small nuclear RNA auxiliary factor 2)

Study: PMC8371007
